microRNA set: UQCRH
Species: Homo sapiens
Database: miEAA, NPInter precursor

microRNAs (3):
- hsa-mir-421
- hsa-mir-6838
- hsa-mir-107
